Gene list: failure of blastocyst to hatch from the zona pellucida
Species: Mus musculus (genes given as human orthologs)
Database: Harmonizome dataset MPO Gene-Phenotype Associations
Description: the hatching of the cellular blastocyst from the zona pellucida, the thick solid transparent outer membrane that surrounds the developing ovum and embryo prior to implantation, fails to occur (Mammalian Phenotype Ontology, MP_0003694)
Link: http://www.informatics.jax.org/searches/Phat.cgi?id=MP:0003694
Set type: phenotype
Association: gene-phenotype associations from phenotyping studies of knockout mice
Measurement: association by various assays depending on phenotype

Genes (29):
AURKA, BIRC5, BRK1, CDCA8, CDH1, CDK11A, CDX2, CHEK1, DPAGT1, ECT2, GNL3, HSPA5, KIF11, KLF5, MCL1, NLE1, PARG, PDCD2, RBBP8, SMARCB1, SRRT, SYF2, TGS1, THOC1, TSHZ2,
TXN, VAV1, VEZT, ZNF830
